oligopeptide transport
Candida parapsilosis CDC317, Gene Ontology annotations

The directed movement of oligopeptides into, out of or within a cell, or between cells, by means of some agent such as a transporter or pore. Oligopeptides are molecules that contain a small number (2 to 20) of amino-acid residues connected by peptide linkages.

Identifier: GO:0006857
Parent terms: is a peptide transport; is a nitrogen compound transport
Child terms with annotated genes: oligopeptide transmembrane transport (3); dipeptide transport (1); tripeptide transport (1)
Aspect: biological process
Evidence codes: IEA electronic annotation

Genes annotated directly (3):
- CPAR2_804220 (uncharacterized protein): acts upstream of or within, IEA
- CPAR2_804430 (uncharacterized protein): acts upstream of or within, IEA
- PTR2 (Ptr2p): acts upstream of or within, IEA

Further genes annotated to more specific terms (2):
OPT1, YCF1
